# decreased protein localization to medial cortical node, with protein distributed in cell cortex, during vegetative growth

Organism: Schizosaccharomyces pombe
Source: PomBase single-locus phenotype annotations

A cell phenotype observed in the vegetative growth phase of the life cycle in which the localization of a protein to the medial cortical node of a cell is decreased, and the protein is instead detected distributed throughout the cell cortex. There may be little or no protein detected at the medial cortical node.

Genes whose perturbation gives this phenotype (1):
- vps4 (AAA family ATPase Vps4): vps4delta (deletion, microscopy) PMID:34382912

Identifier: FYPO:0006434
Synonyms: decreased protein localisation to medial cortical node during vegetative growth, with protein distributed in cell cortex; decreased protein localisation to medial cortical node, with protein distributed in cell cortex, during vegetative growth; decreased protein localization to medial cortical node during vegetative growth, with protein distributed in cell cortex; decreased protein localization to medial cortical node during vegetative growth, with protein distributed in cortex; decreased protein localization to medial cortical node, with protein distributed in cortex, during vegetative growth; reduced protein localization to medial cortical node during vegetative growth, with protein distributed in cell cortex
Parent terms: is a decreased protein localization to medial cortical node
